Set: MP:0002396 abnormal hematopoietic system morphology/development
Species: Mus musculus
Database: Enrichr library MGI Mammalian Phenotype 2017
Set type: genes associated with a phenotype

Genes (28):
- Brca2 (breast cancer 2, early onset)
- Mir451a (microRNA 451a)
- Cdk6 (cyclin dependent kinase 6)
- Dkc1 (dyskeratosis congenita 1, dyskerin)
- Degs1 (delta 4-desaturase, sphingolipid 1)
- Hprt1 (hypoxanthine phosphoribosyltransferase 1)
- Phf20 (PHD finger protein 20)
- Qki (quaking, KH domain containing RNA binding)
- Tcf3 (transcription factor 3)
- Cxcl12 (C-X-C motif chemokine ligand 12)
- Dock2 (dedicator of cyto-kinesis 2)
- Nfe2l1 (nuclear factor, erythroid derived 2,-like 1)
- Kmt2a (lysine (K)-specific methyltransferase 2A)
- Snai2 (snail family zinc finger 2)
- Flt3 (FMS-like tyrosine kinase 3)
- Kras (Kras proto-oncogene, GTPase)
- Tnfrsf11a (tumor necrosis factor receptor superfamily, member 11a, NFKB activator)
- Abcg2 (ATP binding cassette subfamily G member 2 (Junior blood group))
- Otulin (OTU deubiquitinase with linear linkage specificity)
- Fermt3 (fermitin family member 3)
- Jak3 (Janus kinase 3)
- Rpl27a (ribosomal protein L27A)
- Ldb1 (LIM domain binding 1)
- Casp8 (caspase 8)
- Slc19a1 (solute carrier family 19 (folate transporter), member 1)
- Man2a1 (mannosidase 2, alpha 1)
- Prkag1 (protein kinase, AMP-activated, gamma 1 non-catalytic subunit)
- Csf3r (colony stimulating factor 3 receptor)
